microRNA set: G-protein gamma-subunit binding (GO:0031682)
Species: Mus musculus
Database: miEAA, GO Annotations indirect mature

microRNAs (8):
- mmu-miR-7b-5p
- mmu-miR-5098
- mmu-miR-17-5p
- mmu-miR-124-3p
- mmu-miR-24-3p
- mmu-miR-582-5p
- mmu-miR-301b-3p
- mmu-miR-425-5p
